microRNA set: NTF3 activates NTRK2 (TRKB) signaling
Species: Homo sapiens
Database: miEAA, miRPathDB Reactome mature

microRNAs (1):
hsa-miR-200c-3p
